# Emanuel syndrome

Organism: Homo sapiens
Source: Enrichr library Rare Diseases AutoRIF ARCHS4 Predictions
Set type: genes associated with a disease
Resource: https://amp.pharm.mssm.edu/geneshot/

Genes (200):
ABHD16B, AC004386.4, AC008686.1, AC025263.3, ADA, AF196972.3, AF241726.2, AP004290.1, AP1M1, ARHGEF10, ARK2C, ATF6, BCO1, BEST1, BMP8B, BRF2, CA5A, CAGE1, CDK10, CELF5, CEP72, CFAP251, CFAP410, CH17-39B16.5, CICP27,
CLK3, CNR2, COG8, CPEB1, CPSF1P1, CTB-179I1.1, CTB-50L17.10, CTD-2207O23.3, CYBC1, DDX11, DISP1, DMRTC2, DNAJB5P1, DOT1L, DPPA4, EDEM1, EHMT1, EIF3G, ELAVL1, FAM149A, FAM234A, FAM74A4, FBH1, FEM1A, FIS1,
FKBP9P1, FLCN, FPGS, FUS, FZD5, GCM1, GDF11, GLUD1P3, GMFG, GOLGA2P7, GPR35, GRAMD1A, GS1-124K5.12, GTPBP1, GUSBP1, GUSBP4, GUSBP6, GUSBP8, HDAC10, HIVEP3, HMGB3P17, IBA57, ICOS, IL3RA, IRF5,
KCNJ18, KDM2B, KMT2D, KRT18P34, KRT18P52, KRT8P30, LCK, LILRA5, LIMD2, LIPJ, LRRC37A14P, LRRC74B, LSP1, MAP4K1, MAS1, MED19, MICAL1, MLLT6, MNT, MPZ, MZF1, NAGK, NFATC3, NIBAN3, NLRP6,
NOS1, NOVA2, NTNG1, NUBPL, OR13I1P, PAX5, PDE6G, PGS1, PIGM, PLAG1, POFUT4, POLD1, PPARG, PROZ, PRR16, PRSS33, PTGIR, PTPRJ, PYDC1, RAD23A, RALY, RAPGEF1, RASL10B, REX1BD, RGL4,
RGR, RIC8A, RILPL2, RLBP1, RNF122, RP11-1212A22.1, RP11-232D9.1, RP11-242D8.3, RP11-252A24.2, RP11-274J2.1, RP11-329N22.2, RP11-341D18.5, RP11-354K4.1, RP11-358L22.2, RP11-472B18.1, RP11-534L6.3, RP11-613E4.5, RP11-809N15.3, RP11-98J23.2, RP11-9L18.2, RP5-928E24.4, RPE65, RPL15P1, RRP7BP, SALL4,
SCAP, SCLY, SDK2, SERPINF1, SETD1B, SFI1, SH3GL3, SIGLEC15, SLC22A8, SLC43A2, SLC4A9, SLC52A1, SLC68A1, SMIM11B, SNAP47, SNX8, SRGAP1, SSPOP, ST3GAL2, STRIP2, SULT1A1, SUMF1, TBC1D13, TIMM44, TLCD2,
TONSL, TRAF7, TRBV19, TRIM14, TRIM41, TRIM69, TRPM3, TSPAN16, TSPAN17, TTL, TTLL12, UCK2, USF1, VDAC1P8, VPS33A, WIZ, ZFAND3, ZNF213, ZNF493, ZNF536, ZNF549, ZNF578, ZNF688, ZNF77, ZNF81
